Organism: Dictyostelium discoideum
Source: Gene Ontology annotations
Aspect: biological process
Evidence codes: IEA electronic annotation

Genes annotated directly (3):
- glnA3 (glutamate-ammonia ligase): involved in, IEA
- glnA1 (glutamate-ammonia ligase): involved in, IEA
- glnA2 (glutamine synthetase type I): involved in, IEA

GO term: L-glutamine biosynthetic process
The chemical reactions and pathways resulting in the formation of L-glutamine.
Identifier: GO:1901704
Synonyms: L-glutamine anabolism; L-glutamine biosynthesis; L-glutamine formation; L-glutamine synthesis
Parent terms: is a L-glutamine metabolic process; is a glutamate family amino acid biosynthetic process
